Organism: Homo sapiens
Source: Harmonizome dataset PFOCR Pathway Figure Associations 2023
Set type: pathway

Genes (7):
- GFRA1 (GDNF family receptor alpha 1)
- ATF1 (activating transcription factor 1)
- GDNF (glial cell derived neurotrophic factor)
- RET (ret proto-oncogene)
- GRB2 (growth factor receptor bound protein 2)
- CREB1 (cAMP responsive element binding protein 1)
- CDK2 (cyclin dependent kinase 2)

Gene list: PMC2905627__F7
Schematic diagram demonstrates intracellular signaling events in the Ras/ERK1/2 pathway as well as the upstream and downstream cascades activated by GDNF in the C18-4 cells (Pathway Figure Optical Character Recognition, )
Study: PMC2905627
Link: https://pfocr.wikipathways.org/figures/PMC2905627__F7.html
